Gene list: store-operated calcium channel activity
Species: Homo sapiens
Database: Harmonizome dataset GO Molecular Function Annotations 2025
Description: A ligand-gated ion channel activity which transports calcium in response to emptying of intracellular calcium stores. (Gene Ontology, GO_0015279)
Link: http://amigo.geneontology.org/amigo/term/GO:0015279
Set type: molecular function
Association: gene-molecular function associations from curated gene annotations
Measurement: association by literature curation

Genes (10):
- TRPC1 (transient receptor potential cation channel subfamily C member 1)
- TRPC6 (transient receptor potential cation channel subfamily C member 6)
- ORAI2 (ORAI calcium release-activated calcium modulator 2)
- ORAI1 (ORAI calcium release-activated calcium modulator 1)
- TRPC5 (transient receptor potential cation channel subfamily C member 5)
- TRPC3 (transient receptor potential cation channel subfamily C member 3)
- ORAI3 (ORAI calcium release-activated calcium modulator 3)
- TRPC7 (transient receptor potential cation channel subfamily C member 7)
- TRPC4 (transient receptor potential cation channel subfamily C member 4)
- STIM2 (stromal interaction molecule 2)
